Organism: Drosophila melanogaster
Source: Gene Ontology annotations
Aspect: molecular function
Evidence codes: IBA biological aspect of ancestor; IDA direct assay

Genes annotated directly (1):
- Rai1 (Rat1 Interacting Protein 1): enables, IDA PMID:27292797; IBA

Shown not to apply (1):
- cuff (cutoff): enables, IDA PMID:27292797

GO term: mRNA 5'-diphosphatase activity
Catalysis of the removal of a 5' terminal diphosphate from the 5'-triphosphate end of an mRNA, leaving a 5'-monophosphate end.
Identifier: GO:0034353
Parent terms: is a polynucleotide 5'-phosphatase activity; is a pyrophosphatase activity; is a catalytic activity, acting on RNA
